Gene list: PMC5966388 F6
Species: Homo sapiens
Database: Enrichr library PFOCR Pathways 2023
Study: PMC5966388
Set type: genes read from a pathway figure of a published paper
Resource: https://pfocr.wikipathways.org/

Genes (9):
PTEN, TGFB1, TGFBI, SMAD4, TGFBR1, TGFBR2, SMAD3, TGFBR3, CDH2
